scn3b
Homo sapiens, Harmonizome dataset GeneRIF Biological Term Annotations

sodium channel, voltage gated, type III beta subunit. Voltage-gated sodium channels are transmembrane glycoprotein complexes composed of a large alpha subunit and one or more regulatory beta subunits. They are responsible for the generation and propagation of action potentials in neurons and muscle. This gene encodes one member of the sodium channel beta subunit gene family, and influences the inactivation kinetics of the sodium channel. Two alternatively spliced variants, encoding the same protein, have been identified. [provided by RefSeq, Jul 2008] (NCBI Entrez Gene Database, 55800)

Set type: biological term
Association: gene-biological term associations from literature-supported statements describing functions of genes
Measurement: association by literature curation

Genes (3):
- SCN5A (sodium voltage-gated channel alpha subunit 5)
- TP53 (tumor protein p53)
- SCN3B (sodium voltage-gated channel beta subunit 3)
